microRNA set: ADGRL4
Species: Homo sapiens
Database: miEAA, miRTarBase mature

microRNAs (1):
hsa-miR-139-5p
